Abnormal Heart Septum Morphology MP:0006113
Mus musculus, Enrichr library MGI Mammalian Phenotype Level 4 2024

Set type: genes associated with a phenotype
Resource: http://www.informatics.jax.org/

Genes (19):
Col1a1, Ntrk3, Tgfb2, Akap12, Scn8a, Pcnt, Ptpn11, Csrp3, Nkx2-5, Hey2, Megf8, Pdgfra, Igf2, Mosmo, Pepd, Cfc1, Nipbl, Hand1, Rap1gds1
